regulation of sphingolipid biosynthetic process
Aspergillus nidulans FGSC A4, Gene Ontology annotations

Any process that modulates the rate, frequency or extent of sphingolipid biosynthesis. Sphingolipid biosynthesis is the chemical reactions and pathways resulting in the formation of sphingolipids, any of a class of lipids containing the long-chain amine diol sphingosine or a closely related base (a sphingoid).

Identifier: GO:0090153
Parent terms: is a regulation of macromolecule biosynthetic process; is a regulation of cellular component biogenesis; is a regulation of lipid biosynthetic process
Regulates: regulates sphingolipid biosynthetic process
Child terms with annotated genes: negative regulation of sphingolipid biosynthetic process (2)
Aspect: biological process
Evidence codes: IEA electronic annotation

Genes annotated directly (1):
- schA (serine/threonine protein kinase SCH9): involved in, IEA

Further genes annotated to more specific terms (2):
ANIA_05217, ANIA_07683
